Disease: Parkinson's disease 6
Species: Saccharomyces cerevisiae S288C
Database: Alliance of Genome Resources disease annotations
Description: An early-onset Parkinson's disease that has material basis in mutations in the PINK1 gene on chromosome 1p36.12.
Identifier: DOID:0060369
Synonyms: autosomal recessive early-onset Parkinson's disease 6; autosomal recessive early-onset Parkinson disease 6; early-onset Parkinson disease 6; PARK6; Parkinson disease 6; PINK1-related parkinsonism
Parent terms: is a autosomal recessive disease; is a early-onset Parkinson's disease; is a digenic disease
Evidence codes: IEA electronic annotation

Associated genes (1):
- FZO1 (mitofusin): implicated via orthology, IEA based on Marf (Dme)
